# Glomerulonephritis, Minimal Change

Organism: Homo sapiens
Source: Harmonizome dataset DisGeNET Gene-Disease Associations
Set type: disease
Association: gene-disease associations curated from genetic association studies
Measurement: genetic association by data aggregation from genome-wide association and other genetic association studies

Genes (7):
MMP14, MAGI2, LAGE3, NPHS2, EMP2, NPHS1, NUP107

Link: https://www.disgenet.org/browser/0/1/0/C1704320
